# mucopolysaccharidosis type IIIA

Organism: Xenopus tropicalis
Source: Alliance of Genome Resources disease annotations
Evidence codes: IEA electronic annotation

A mucopolysaccharidosis III characterized by severe clinical manifestation and earlier age of onset compared to other forms of mucopolysaccharidosis III that has material basis in homozygous or compound heterozygous mutation in the SGSH gene on chromosome 17q25.3.

Associated genes (1):
- sgsh (N-sulfoglucosamine sulfohydrolase): implicated via orthology, IEA based on SGSH (Hsa), Sgsh (Dme)

Identifier: DOID:0111395
Synonyms: heparan sulfamidase deficiency; MPS 3 A; MPS3A; MPS III A; MPS IIIA; MPSIIIA
Parent terms: is a autosomal recessive disease; is a mucopolysaccharidosis III
